mitogen-activated protein kinase kinase kinase binding
Saccharomyces cerevisiae S288C, Gene Ontology annotations

Binding to a mitogen-activated protein kinase kinase kinase, a protein that can phosphorylate a MAP kinase kinase.

Identifier: GO:0031435
Synonyms: MAPKKK binding
Parent terms: is a protein kinase binding
Aspect: molecular function
Evidence codes: IPI physical interaction

Genes annotated directly (1):
- SSK1 (mitogen-activated protein kinase kinase kinase SSK1): enables, IPI with SSK2 (has input SSK2) PMID:9482735
